Organism: Drosophila melanogaster
Source: Alliance of Genome Resources curated wild-type expression

Genes expressed here (1):
- DIP-delta (Dpr-interacting protein delta): (adult stage, in situ reporter) PMID:30467080

Structure: proximal medullary amacrine neuron Pm4
Proximal medullary amacrine neuron that branches at the proximal surface of the medulla. It covers around 10-20 columns with its pre- and post-synapses mostly in layers M8-M9 (Nern et al., 2025). It occupies a central intracolumnar position. It is GABAergic (Davis et al., 2020). There are around 75-85 of these neurons per hemisphere (Nern et al., 2025).
Identifier: FBbt:00111282
Synonyms: Pm05; Pm4
Parent terms: is a adult optic lobe neuron; is a proximal medullary amacrine neuron; is a Notch OFF hemilineage secondary neuron; is a adult GABAergic neuron
